Organism: Rattus norvegicus
Source: miRDB v6.0
Method: targets predicted by MirTarget, scored from 50 to 100; a score above 80 is most likely real

Predicted targets, score 80 to 90 (69):
Mgat4a Usp21 Rcor1 Marcksl1 Zfp655 Npc1 Gimap4 Zfp36l2 Cdc40 Lhcgr Bmpr1a S100pbp Hemgn Nid2 Slc30a7 Acss1 Drd1 Enc1 Hs3st5 Bsn Ltn1 Grid1 Btg1 Mesp1 Anks1b
Snrk Mob1b Cdc42se2 Ppm1b Vegfc Cyp2c11 Api5 Prep Hnrnpc Jpt1 Crmp1 Mon2 Pot1 Rnf14 Fem1c Six4 Acvr2a Timm21 Lhx8 Oxtr Nedd4 Stag1 Mtmr11 Gclc Fgfr1op2
Atp6ap1l Mplkip Katnbl1 Alox12e Cyb5r4 Nr1d2 Synj1 Ppp3r1 Tcf7l2 Kif2a B3galt1 Hmgn1 Spry2 Metap1 Tfap2a Synpo2l Ticam2 Dnaja2 Vwc2

Predicted targets, score 90 to 100 (51):
Agfg1 Alkbh8 Amd1 Ankib1 Brd8 C10h17orf58 C17h7orf25 Calcr Camta1 Canx Ccpg1 Cdk19 Clasp2 Cpne8 Dlg3 Dlx1 Dr1 Eml4 Fam131b Fam135a Gabpa Gnl3 Gpr85 Herc4 Htr2c
Impact Krtap10-10l1 L2hgdh Lin54 Lipi Negr1 Nexmif Nup205 Nup58 Pdzrn4 Phf2 Rcl1 Snrpn Snurf Snx2 Sptlc2 Svbp Tceal9 Tle1 Trappc10 Triqk Tspan7 Usp49 Wee1 Zdhhc14
Zic2

Transcript models since retired from RefSeq, score 80 or more (1):
- NM_001108180

microRNA: rno-miR-3585-5p
